Cell type: Extraembryonic ectodermal cell, Embryo
Species: Mus musculus
Database: CellMarker 2.0
Papers: Single-Cell RNA-Seq Reveals Cellular Heterogeneity of Pluripotency Transition and X Chromosome Dynamics during Early Mouse Development. Cell reports 2019 (PMID 30840884)
Tissue: Embryo
Condition: normal

Marker genes (3):
- Bmp8b (bone morphogenetic protein 8b): experiment (PMID 30840884)
- Elf5 (E74-like factor 5): experiment (PMID 30840884)
- Muc4 (mucin 4): experiment (PMID 30840884)
